Organism: Homo sapiens
Source: miEAA, GO Annotations indirect mature

microRNAs (128):
- hsa-miR-363-5p
- hsa-miR-526b-3p
- hsa-miR-6797-5p
- hsa-miR-4309
- hsa-miR-4524a-3p
- hsa-miR-520a-3p
- hsa-miR-301b-5p
- hsa-miR-6823-5p
- hsa-miR-4701-3p
- hsa-miR-6515-5p
- hsa-miR-302d-3p
- hsa-miR-519d-3p
- hsa-miR-302e
- hsa-miR-16-5p
- hsa-miR-150-5p
- hsa-miR-4781-3p
- hsa-miR-106b-5p
- hsa-miR-4429
- hsa-miR-6883-3p
- hsa-miR-520d-3p
- hsa-miR-181c-5p
- hsa-miR-10b-5p
- hsa-miR-4446-5p
- hsa-miR-3609
- hsa-miR-181d-5p
- hsa-miR-5590-3p
- hsa-miR-1262
- hsa-miR-6766-5p
- hsa-miR-520e-3p
- hsa-miR-765
- hsa-miR-520b-3p
- hsa-miR-17-5p
- hsa-miR-98-5p
- hsa-miR-20a-5p
- hsa-miR-6894-5p
- hsa-miR-186-5p
- hsa-miR-6778-3p
- hsa-miR-6764-5p
- hsa-miR-4779
- hsa-miR-5697
- hsa-miR-562
- hsa-miR-4483
- hsa-miR-1297
- hsa-miR-377-5p
- hsa-miR-375-3p
- hsa-miR-329-3p
- hsa-miR-320e
- hsa-miR-520c-3p
- hsa-miR-181b-5p
- hsa-miR-454-5p
- hsa-miR-320d
- hsa-miR-6769a-5p
- hsa-miR-5006-3p
- hsa-miR-4722-3p
- hsa-miR-26a-5p
- hsa-miR-26b-5p
- hsa-miR-133b
- hsa-miR-4522
- hsa-miR-1915-3p
- hsa-miR-548ah-5p
- hsa-miR-504-3p
- hsa-miR-6818-3p
- hsa-miR-651-5p
- hsa-miR-6776-5p
- hsa-miR-3198
- hsa-miR-8062
- hsa-miR-766-5p
- hsa-miR-142-5p
- hsa-miR-106a-5p
- hsa-miR-5589-5p
- hsa-miR-4279
- hsa-miR-1249-5p
- hsa-miR-3126-5p
- hsa-miR-6745
- hsa-miR-122-5p
- hsa-miR-6875-5p
- hsa-miR-224-3p
- hsa-miR-4714-5p
- hsa-miR-6895-3p
- hsa-miR-1976
- hsa-miR-6769b-5p
- hsa-miR-320a-3p
- hsa-miR-1306-5p
- hsa-miR-320b
- hsa-miR-6832-5p
- hsa-miR-6727-3p
- hsa-miR-4796-3p
- hsa-miR-4275
- hsa-miR-595
- hsa-miR-335-5p
- hsa-miR-586
- hsa-miR-6814-5p
- hsa-miR-6741-5p
- hsa-miR-423-5p
- hsa-miR-6513-3p
- hsa-miR-4788
- hsa-miR-4443
- hsa-miR-1293
- hsa-miR-302a-3p
- hsa-miR-520f-3p
- hsa-miR-6793-3p
- hsa-miR-4524b-3p
- hsa-miR-6747-3p
- hsa-miR-3149
- hsa-miR-6756-5p
- hsa-miR-7154-3p
- hsa-miR-93-5p
- hsa-miR-4465
- hsa-miR-302c-3p
- hsa-miR-193b-3p
- hsa-miR-411-5p
- hsa-miR-320c
- hsa-miR-593-3p
- hsa-miR-6840-3p
- hsa-miR-301a-5p
- hsa-miR-8485
- hsa-miR-4726-3p
- hsa-miR-636
- hsa-miR-6086
- hsa-miR-6729-3p
- hsa-miR-302b-3p
- hsa-miR-6736-5p
- hsa-miR-373-3p
- hsa-miR-4755-5p
- hsa-miR-372-3p
- hsa-miR-181a-5p
- hsa-miR-20b-5p
- hsa-miR-362-3p

microRNA set: regulation of protein lipidation (GO:1903059)
